# MPT_PRENEOPLASIA

Organism: Mus musculus
Source: MSigDB 2026.2.Mm, tumour phenotype ontology

state preceding the pathological process resulting in a neoplasm; does not necessarily imply cancerous development

Members (7):
Ar Nkx3-1 Prkdc Pdcd4 Ptger4 Rb1 Vhl

Exact source: MP:0002009
